Gene list: Gonorrhea
Species: Homo sapiens
Database: Harmonizome dataset DisGeNET Gene-Disease Associations
Description: A primary bacterial infectious disease that is a sexually transmitted infection, located_in uterus, located_in fallopian tube, located_in urethra, located_in mouth, located_in throat, located_in eye or located_in anus, has_material_basis_in Neisseria gonorrhoeae, which is transmitted_by contact with the penis, vagina, mouth, or anus or transmitted_by congenitally from mother to baby during delivery. The infection has_symptom burning sensation during urination, has_symptom discharge from the penis, has_symptom increased vaginal discharge, or has_symptom vaginal bleeding between periods. (Human Disease Ontology, DOID_7551)
Link: https://www.disgenet.org/browser/0/1/0/C0018081
Set type: disease
Association: gene-disease associations curated from genetic association studies
Measurement: genetic association by data aggregation from genome-wide association and other genetic association studies

Genes (233):
ARHGAP24, IL17A, IGF2, IL10, TP53, PIK3CD, XRCC1, SPACA9, FSD1L, ABL1, CDKN2A, MUTYH, PIK3CA, TMEM8B, HMGB1, RPE65, POSTN, ADRB2, SCO2, TAFAZZIN, ERBB3, L1CAM, HAVCR2, FOXP3, ZEB2,
HLA-F, INSRR, SIRT1, RAP1B, GLI2, ITGAV, IL21, HDGFL2, AHR, CSF3, CKAP4, FSD1, KLK3, TLR2, IL16, MLKL, TNF, SARS2, CDKN1A, STAT3, PRDM1, SLPI, SLC26A4, NME1, PIK3CG,
ABCC1, TLR4, HINT1, PRDM4, TEAD4, ARPP21, SQSTM1, GSC, MME, EGF, LEP, FOXL2, MTHFR, IL22, CFH, ZAP70, AMH, JUN, CXCL12, C4BPB, CD163, SLC12A9, NPVF, TSC22D3, C4BPA,
MATN1, FBXW7, MET, TXN, TP63, NOD2, CEACAM3, IFIH1, FKBP5, CD44, MTA2, RD3, CD274, AGER, CUL4B, SDC1, PTGS2, AHCYL1, BCL2, MUC16, HOXA10, PPFIA3, ERBB2, CDKN1B, TFAP2E,
CDKN1C, VIP, TFF3, CYLD, GNA12, ATG5, CCR4, FOXO1, ZEB1, IL2, SARS1, CXCL8, DMTN, TNFAIP3, FLT4, ERBB4, ADM, CEACAM1, INPPL1, FURIN, THEMIS, KIF26B, UVRAG, TGFB1, CEACAM5,
YAP1, CD40LG, E2F1, MALT1, MYC, SNAI2, NID2, BRCA1, FES, APLN, MUM1, BRSK1, NPR2, SKP2, NDUFAB1, TNMD, RASSF6, TFPI, MAX, CAT, MCRS1, IL6, ACKR5, PIK3CB, VOPP1,
FDPS, ABO, GRN, NR3C1, TFRC, MMP8, UMPS, TYMP, MUC4, MPZL2, CCND2, GPRASP1, VDAC1, LZTFL1, DPYD, TGFB2, IL27, MMP9, AFP, ATM, CYP2D6, CDX2, EMP1, CIB1, ABCA4,
EGFR, MYDGF, CSF3R, SPG21, FTO, SPP1, RGS3, ADGRF1, ATN1, BCL6, HDAC6, MOK, GKN1, IRF2, CIB2, URI1, SULT2A1, CTNNB1, PTCH1, TIGIT, SOCS3, CDH1, IFNG, CCND1, CLU,
CDCA5, EGR1, HSPH1, RRM1, IRF1, MTRR, BECN1, IRF4, IL15, IL17D, RAI14, ILF2, NOD1, FOXF1, KIF2A, ESR1, INTS13, CKAP5, CPXM2, SOST, SERPINA1, PTH, MSTN, CD46, TP73,
TYMS, ERCC2, TTR, NFE2L2, WDR20, PPARGC1A, CALCR, ABCB1
